# GO0017081 chloride channel regulator activity

Organism: Homo sapiens
Source: miEAA, miRWalk GO mature

microRNAs (5):
hsa-let-7b-5p, hsa-miR-124-3p, hsa-miR-335-5p, hsa-miR-423-5p, hsa-miR-877-3p
